polyuridylation-dependent mRNA catabolic process
Mus musculus, Gene Ontology annotations

The chemical reactions and pathways resulting in the breakdown of a messenger RNA (mRNA) molecule, initiated by the enzymatic addition of a sequence of uridylyl residues (polyuridylation) at the 3' end of the target mRNA.

Identifier: GO:1990074
Parent terms: is a mRNA catabolic process; is a modification-dependent macromolecule catabolic process; is a mRNA destabilization
Aspect: biological process
Evidence codes: IBA biological aspect of ancestor; IEA electronic annotation; IMP mutant phenotype; ISS sequence or structural similarity

Genes annotated directly (5):
- Dis3l2 (DIS3 like 3'-5' exoribonuclease 2): involved in, IMP PMID:34904664; IMP PMID:36727488; ISS; IEA
- Pabpn1 (poly(A) binding protein, nuclear 1): involved in, IMP PMID:34904664
- Tut1 (terminal uridylyl transferase 1, U6 snRNA-specific): involved in, IBA
- Tut4 (terminal uridylyl transferase 4): involved in, IMP PMID:28792939; IBA; IEA
- Tut7 (terminal uridylyl transferase 7): involved in, IMP PMID:28792939; IBA; IEA
